GO term: protein serine/threonine kinase activator activity
Species: Drosophila melanogaster
Database: Gene Ontology annotations
Description: Binds to and increases the activity of a protein serine/threonine kinase.
Identifier: GO:0043539
Synonyms: protein ser/thr kinase activator activity
Parent terms: is a protein kinase activator activity
Child terms with annotated genes: cyclin-dependent protein serine/threonine kinase activator activity (7)
Aspect: molecular function
Evidence codes: EXP inferred from experiment; IBA biological aspect of ancestor; IDA direct assay; IEA electronic annotation; IMP mutant phenotype; ISS sequence or structural similarity; TAS traceable author statement

Genes annotated directly (15):
- bsd (back seat driver): enables, IDA (has input polo; part of larval somatic muscle development) PMID:35140224
- chif (chiffon): enables, IBA
- gnu (giant nuclei): enables, IDA (has input png) PMID:28555567; IDA (has input png) PMID:34250903
- Lkb1 (Lkb1 kinase): enables, IDA (part of positive regulation of cell population proliferation; part of positive regulation of TORC1 signaling; occurs in cytoplasmic side of plasma membrane; has input AMPKalpha; directly positively regulates AMP-activated protein kinase activity) PMID:36899949
- Mat1 (Menage a trois 1): enables, TAS PMID:11447116
- Mo25 (Mo25): enables, IBA; ISS (part of positive regulation of TORC1 signaling; directly positively regulates AMP-activated protein kinase activity) PMID:36899949
- Parp16 (Poly(ADP-ribose) polymerase 16): enables, IBA
- Pgam5 (Phosphoglycerate mutase 5): enables, IDA (has input Ask1) PMID:19590015
- Rac1 (Rac1): enables, EXP (has input Pak) PMID:10847683; IEA
- Rac2 (Rac2): enables, EXP (has input Pak) PMID:10847683; IEA
- Ras85D (Ras oncogene at 85D): enables, IDA (has input Raf; directly positively regulates MAP kinase kinase kinase activity) PMID:16600912
- Rheb (Ras homolog enriched in brain): enables, IBA
- rictor (rapamycin-insensitive companion of Tor): enables, IMP (has input Akt; part of positive regulation of insulin receptor signaling pathway) PMID:17369395; IBA
- Sin1 (SAPK-interacting protein 1): enables, IMP (has input Akt; part of positive regulation of insulin receptor signaling pathway; part of TORC2 complex) PMID:17369395
- Stlk (Ste20-like kinase): enables, IEA; ISS (part of positive regulation of TORC1 signaling; directly positively regulates AMP-activated protein kinase activity) PMID:36899949

Further genes annotated to more specific terms (6):
- CycY (Cyclin Y)
- Cks30A (Cyclin-dependent kinase subunit 30A)
- CycK (Cyclin K)
- Cdk5alpha (Cdk5 activator-like protein)
- Cks85A (Cyclin-dependent kinase subunit 85A)
- CycT (Cyclin T)
